PRPS1
Homo sapiens, Enrichr library BioPlex 2017

Set type: proteins that physically interact with the named protein or belong to its complex
Resource: http://bioplex.hms.harvard.edu/

Genes (18):
ELP3, RPS4Y1, PRPSAP1, BRMS1, HSP90AB4P, EML4, CXXC1, PLS1, GTF2F1, CDK5RAP2, NMT2, UBB, NDUFB9, NFRKB, ELF2, PRPS2, PRPS1L1, PRPSAP2
